myofibril
Homo sapiens, miEAA, miRPathDB GO Cellular component mature

microRNAs (4):
hsa-miR-3162-3p, hsa-miR-30a-5p, hsa-miR-1-3p, hsa-miR-3978
